Tryptophan
Escherichia coli K-12, iModulonDB, PRECISE 278

Regulator: L-tryptophan or TrpR or Trp-tRNA
Function: Tryptophan Biosynthesis
Category: Amino Acid and Nucleotide Biosynthesis
Method: independent component analysis of RNA-seq profiles; genes with weights of opposite sign move in opposite directions

Genes (11):
- trpE (anthranilate synthase subunit TrpE): weight +0.287
- trpD (anthranilate synthase subunit TrpD): weight +0.286
- mtr (tryptophan:H(+) symporter Mtr): weight +0.218
- trpC (fused indole-3-glycerol phosphate synthase/phosphoribosylanthranilate isomerase): weight +0.210
- trpA (tryptophan synthase subunit alpha): weight +0.207
- trpB (tryptophan synthase subunit beta): weight +0.204
- tnaA (tryptophanase): weight -0.195
- tnaB (tryptophan:H(+) symporter TnaB): weight -0.155
- aroF (3-deoxy-7-phosphoheptulonate synthase, Tyr-sensitive): weight +0.154
- tyrA (fused chorismate mutase/prephenate dehydrogenase): weight +0.143
- aroH (3-deoxy-7-phosphoheptulonate synthase, Trp-sensitive): weight +0.116
